Curated Gene Ontology annotations of one organism (part 5 of 5)
Evidence codes: IDA direct assay; IPI physical interaction; ISS sequence or structural similarity

positive regulation of interleukin-10 production (biological process, GO:0032733)
- CD40LG: involved in, ISS

positive regulation of interleukin-17 production (biological process, GO:0032740)
- TGFB1: involved in, ISS

positive regulation of interleukin-2 production (biological process, GO:0032743)
- Q9BDN2: involved in, ISS

positive regulation of interleukin-4 production (biological process, GO:0032753)
- CD40LG: involved in, ISS

positive regulation of interleukin-6 production (biological process, GO:0032755)
- HYAL2: involved in, ISS

positive regulation of interleukin-8 production (biological process, GO:0032757)
- CHIT1: involved in, ISS
- HYAL2: involved in, ISS

positive regulation of intracellular transport (biological process, GO:0032388)
- MLC1: involved in, ISS

positive regulation of intrinsic apoptotic signaling pathway (biological process, GO:2001244)
- A0A5F4VQM0: involved in, ISS

positive regulation of isotype switching to IgA isotypes (biological process, GO:0048298)
- TGFB1: involved in, ISS

positive regulation of kidney development (biological process, GO:0090184)
- SOX9: involved in, ISS

positive regulation of male gonad development (biological process, GO:2000020)
- SOX9: involved in, ISS

positive regulation of mast cell cytokine production (biological process, GO:0032765)
- KIT: involved in, ISS

positive regulation of mesenchymal cell proliferation (biological process, GO:0002053)
- SOX9: involved in, ISS
- TBX1: involved in, ISS

positive regulation of mesenchymal stem cell differentiation (biological process, GO:2000741)
- SOX9: involved in, ISS

positive regulation of mitotic cell cycle (biological process, GO:0045931)
- A0A5F4VQM0: involved in, ISS

positive regulation of mitotic nuclear division (biological process, GO:0045840)
- Q9BDN2: involved in, ISS

positive regulation of monocyte chemotaxis (biological process, GO:0090026)
- AIF1: involved in, ISS

positive regulation of natural killer cell chemotaxis (biological process, GO:2000503)
- CCL3L3: involved in, ISS

positive regulation of neuron apoptotic process (biological process, GO:0043525)
- TGFB2: involved in, ISS
- F6R2V1: involved in, ISS
- CCL3L3: involved in, ISS

positive regulation of neuron projection development (biological process, GO:0010976)
- DPYSL3: involved in, ISS

positive regulation of odontogenesis (biological process, GO:0042482)
- CD34: involved in, ISS
- MSX1: involved in, ISS

positive regulation of ossification (biological process, GO:0045778)
- BMP2: involved in, ISS

positive regulation of phosphatase activity (biological process, GO:0010922)
- BMP2: involved in, ISS

positive regulation of phosphatidylinositol 3-kinase/protein kinase B signal transduction (biological process, GO:0051897)
- CHIT1: involved in, ISS
- TGFB2: involved in, ISS
- F7IGC0: involved in, ISS
- CD19: involved in, ISS
- A0A5F4VQM0: involved in, ISS
- F2RL1: involved in, ISS

positive regulation of plasminogen activation (biological process, GO:0010756)
- HPN: involved in, ISS
- CLEC3B: involved in, ISS

positive regulation of positive chemotaxis (biological process, GO:0050927)
- VEGFA: involved in, ISS

positive regulation of protein import into nucleus (biological process, GO:0042307)
- TGFB1: involved in, ISS
- FLNA: involved in, ISS (has input UniProtKB:P40424-1)

positive regulation of protein localization (biological process, GO:1903829)
- CDH2: involved in, ISS

positive regulation of protein metabolic process (biological process, GO:0051247)
- TGFB1: involved in, ISS

positive regulation of protein phosphorylation (biological process, GO:0001934)
- TBX1: involved in, ISS
- BMP2: involved in, ISS

positive regulation of protein processing in phagocytic vesicle (biological process, GO:1903923)
- GSN: involved in, ISS (has input collagen type I trimer)
- MYH9: involved in, ISS (has input collagen type I trimer)

positive regulation of protein secretion (biological process, GO:0050714)
- TGFB2: involved in, ISS

positive regulation of protein serine/threonine kinase activity (biological process, GO:0071902)
- HMGA2: involved in, ISS (has input DNA-dependent protein kinase complex; part of regulation of double-strand break repair via nonhomologous end joining)

positive regulation of protein-containing complex assembly (biological process, GO:0031334)
- TGFB1: involved in, ISS

positive regulation of pseudopodium assembly (biological process, GO:0031274)
- F2RL1: involved in, ISS

positive regulation of receptor internalization (biological process, GO:0002092)
- AHI1: involved in, ISS
- VEGFA: involved in, ISS

positive regulation of release of sequestered calcium ion into cytosol (biological process, GO:0051281)
- CD19: involved in, ISS

positive regulation of renin secretion into blood stream (biological process, GO:1900135)
- F2RL1: involved in, ISS

positive regulation of smooth muscle cell chemotaxis (biological process, GO:0071673)
- AIF1: involved in, ISS

positive regulation of smooth muscle cell proliferation (biological process, GO:0048661)
- AIF1: involved in, ISS
- SULF1: involved in, ISS

positive regulation of stem cell proliferation (biological process, GO:2000648)
- HMGA2: involved in, ISS

positive regulation of steroid biosynthetic process (biological process, GO:0010893)
- CGA: involved in, ISS

positive regulation of stress fiber assembly (biological process, GO:0051496)
- ARHGEF15: involved in, ISS
- EPHA1: involved in, ISS

positive regulation of stress-activated MAPK cascade (biological process, GO:0032874)
- TGFB2: involved in, ISS

positive regulation of superoxide anion generation (biological process, GO:0032930)
- TGFB1: involved in, ISS

positive regulation of thyroid hormone generation (biological process, GO:2000611)
- HPN: involved in, ISS

positive regulation of timing of catagen (biological process, GO:0051795)
- TGFB2: involved in, ISS

positive regulation of tongue muscle cell differentiation (biological process, GO:2001037)
- TBX1: involved in, ISS

positive regulation of transcription by RNA polymerase II (biological process, GO:0045944)
- SOX9: involved in, ISS
- HMGA2: involved in, ISS
- AHI1: involved in, ISS
- MITF (BHLH domain-containing protein): involved in, ISS
- TGFB1: involved in, ISS
- TBX1: involved in, ISS
- PLSCR1: involved in, ISS
- F6R2V1: involved in, ISS
- PPARGC1A: involved in, ISS
- SCX: involved in, ISS
- NR3C1: involved in, ISS
- BMP2: involved in, ISS
- IL10: involved in, ISS
- A0A5F4VQM0: involved in, ISS
- MYC: involved in, ISS
- VEGFA: involved in, ISS

positive regulation of transforming growth factor beta receptor signaling pathway (biological process, GO:0030511)
- FLCN: involved in, ISS

positive regulation of tumor necrosis factor production (biological process, GO:0032760)
- CCL3L3: involved in, ISS

positive regulation of type II interferon production (biological process, GO:0032729)
- FADD: involved in, ISS
- F2RL1: involved in, ISS

positive regulation of urine volume (biological process, GO:0035810)
- HYAL2: involved in, ISS

positive regulation of vasculogenesis (biological process, GO:2001214)
- CD34: involved in, ISS

potassium ion transmembrane transport (biological process, GO:0071805)
- KCNK2: involved in, ISS
- HPN: involved in, ISS

prolactin secretion (biological process, GO:0070459)
- VIP: involved in, ISS

prostaglandin biosynthetic process (biological process, GO:0001516)
- PTGDS: involved in, ISS

protein K63-linked deubiquitination (biological process, GO:0070536)
- BRCC3: involved in, ISS

protein N-linked glycosylation (biological process, GO:0006487)
- TUSC3: involved in, ISS
- CHEK1: involved in, ISS

protein autoubiquitination (biological process, GO:0051865)
- A6ML05: involved in, ISS

protein destabilization (biological process, GO:0031648)
- CTSH: involved in, ISS

protein folding (biological process, GO:0006457)
- PPIB: involved in, ISS
- CRTAP: involved in, ISS

protein heterotetramerization (biological process, GO:0051290)
- HSD17B8: involved in, ISS

protein homotetramerization (biological process, GO:0051289)
- MCOLN3: involved in, IDA PMID:29019979

protein localization to Golgi apparatus (biological process, GO:0034067)
- ARL1: involved in, ISS

protein localization to cell surface (biological process, GO:0034394)
- FLNA: involved in, ISS

protein localization to microtubule (biological process, GO:0035372)
- CRIPT: involved in, ISS

protein polyubiquitination (biological process, GO:0000209)
- A6ML05: involved in, ISS

protein stabilization (biological process, GO:0050821)
- FLNA: involved in, ISS

protein sumoylation (biological process, GO:0016925)
- SUMO1 (Small ubiquitin-related modifier): involved in, ISS

protein-containing complex assembly (biological process, GO:0065003)
- SOX9: involved in, ISS

proteoglycan biosynthetic process (biological process, GO:0030166)
- BMPR1B: involved in, ISS
- BMPR2: involved in, ISS

proteolysis (biological process, GO:0006508)
- HPN: involved in, ISS
- CTSH: involved in, ISS
- MME: involved in, ISS

rRNA metabolic process (biological process, GO:0016072)
- MYC: acts upstream of, ISS

reactive oxygen species metabolic process (biological process, GO:0072593)
- F7CUS6: involved in, ISS
- SOD1: involved in, ISS

receptor catabolic process (biological process, GO:0032801)
- TGFB1: involved in, ISS

receptor clustering (biological process, GO:0043113)
- FLNA: involved in, ISS

receptor internalization (biological process, GO:0031623)
- CAV1: involved in, ISS
- F7FA91: involved in, ISS

receptor-mediated endocytosis (biological process, GO:0006898)
- F7CUS6: involved in, ISS

regulated exocytosis (biological process, GO:0045055)
- STEAP2: involved in, ISS

regulation of B cell activation (biological process, GO:0050864)
- CD19: involved in, ISS

regulation of B cell receptor signaling pathway (biological process, GO:0050855)
- CD19: involved in, ISS

regulation of BMP signaling pathway (biological process, GO:0030510)
- F6R2V1: involved in, ISS

regulation of DNA-templated transcription (biological process, GO:0006355)
- HMGA2: involved in, ISS
- MYC: involved in, ISS

regulation of Fc receptor mediated stimulatory signaling pathway (biological process, GO:0060368)
- PLSCR1: involved in, ISS

regulation of Rho protein signal transduction (biological process, GO:0035023)
- PKP4: involved in, ISS

regulation of SNARE complex assembly (biological process, GO:0035542)
- SEPTIN8: involved in, ISS

regulation of TOR signaling (biological process, GO:0032006)
- FLCN: involved in, ISS

regulation of animal organ morphogenesis (biological process, GO:2000027)
- TBX1: involved in, ISS

regulation of apoptotic process (biological process, GO:0042981)
- SOX9: involved in, ISS

regulation of behavior (biological process, GO:0050795)
- AHI1: involved in, ISS
- CCL3L3: involved in, ISS

regulation of blood pressure (biological process, GO:0008217)
- F7FA91: involved in, ISS
- SOD1: involved in, ISS

regulation of canonical Wnt signaling pathway (biological process, GO:0060828)
- CDK14: involved in, ISS

regulation of cartilage development (biological process, GO:0061035)
- SOX9: involved in, ISS
- SCX: involved in, ISS

regulation of cell cycle process (biological process, GO:0010564)
- SOX9: involved in, ISS
- HMGA2: involved in, ISS

regulation of cell differentiation (biological process, GO:0045595)
- F6R2V1: involved in, ISS

regulation of cell population proliferation (biological process, GO:0042127)
- SOX9: involved in, ISS
- TGFB2: involved in, ISS

regulation of cell proliferation involved in tissue homeostasis (biological process, GO:0060784)
- SOX9: involved in, ISS

regulation of cell shape (biological process, GO:0008360)
- HPN: involved in, ISS
- KIT: involved in, ISS
- CCL3L3: involved in, ISS
- VEGFA: involved in, ISS

regulation of epidermal growth factor receptor signaling pathway (biological process, GO:0042058)
- RHBDF1: involved in, ISS

regulation of epithelial to mesenchymal transition (biological process, GO:0010717)
- TGFBR1: involved in, ISS

regulation of gene expression (biological process, GO:0010468)
- TGFBR1: involved in, ISS

regulation of glomerular filtration (biological process, GO:0003093)
- PTPRO: involved in, ISS

regulation of gluconeogenesis (biological process, GO:0006111)
- FBP1: involved in, ISS

regulation of heart contraction (biological process, GO:0008016)
- TNNT2: involved in, ISS

regulation of insulin secretion (biological process, GO:0050796)
- F6R2V1: involved in, ISS

regulation of intracellular protein transport (biological process, GO:0033157)
- SEPTIN8: involved in, ISS

regulation of mast cell activation (biological process, GO:0033003)
- PLSCR1: involved in, ISS

regulation of mitochondrial membrane potential (biological process, GO:0051881)
- SOD1: involved in, ISS

regulation of multicellular organism growth (biological process, GO:0040014)
- MBD5: involved in, ISS
- SOD1: involved in, ISS

regulation of neurogenesis (biological process, GO:0050767)
- HMGB2: involved in, ISS

regulation of neuron apoptotic process (biological process, GO:0043523)
- TRIM2: involved in, ISS
- PCSK9: involved in, ISS

regulation of odontogenesis (biological process, GO:0042481)
- MSX1: involved in, ISS

regulation of postsynaptic density protein 95 clustering (biological process, GO:1902897)
- CRIPT: involved in, ISS

regulation of pro-B cell differentiation (biological process, GO:2000973)
- F7IQI9: involved in, ISS
- FLCN: involved in, ISS

regulation of proteasomal protein catabolic process (biological process, GO:0061136)
- RHBDF1: involved in, ISS

regulation of protein stability (biological process, GO:0031647)
- SEPTIN8: involved in, ISS

regulation of ribonuclease activity (biological process, GO:0060700)
- OAS1: involved in, ISS

regulation of sensory perception of pain (biological process, GO:0051930)
- CCL3L3: involved in, ISS

regulation of signaling receptor activity (biological process, GO:0010469)
- CGA: involved in, ISS

regulation of somatic stem cell population maintenance (biological process, GO:1904672)
- MYC: involved in, ISS

regulation of stem cell population maintenance (biological process, GO:2000036)
- HMGA2: involved in, ISS

regulation of stem cell proliferation (biological process, GO:0072091)
- HMGB2: involved in, ISS

regulation of systemic arterial blood pressure by renin-angiotensin (biological process, GO:0003081)
- ENPEP: involved in, ISS

regulation of telomere maintenance (biological process, GO:0032204)
- MYC: involved in, ISS

regulation of thalamus size (biological process, GO:0090067)
- SLC6A4 (Transporter): involved in, ISS

regulation of transcription by RNA polymerase II (biological process, GO:0006357)
- TBX1: involved in, ISS
- F6R2V1: involved in, ISS
- SOD2: involved in, ISS

regulation of transforming growth factor beta2 production (biological process, GO:0032909)
- TGFB2: involved in, ISS

regulation of uterine smooth muscle contraction (biological process, GO:0070472)
- SETD3: involved in, ISS

relaxation of vascular associated smooth muscle (biological process, GO:0060087)
- SOD1: involved in, ISS

release of sequestered calcium ion into cytosol by sarcoplasmic reticulum (biological process, GO:0014808)
- CCL3L3: involved in, ISS

removal of superoxide radicals (biological process, GO:0019430)
- MB: involved in, ISS
- SOD1: involved in, ISS

renal tubule morphogenesis (biological process, GO:0061333)
- MTSS1: involved in, ISS

renal vesicle induction (biological process, GO:0072034)
- SOX9: involved in, ISS

renal water absorption (biological process, GO:0070295)
- HYAL2: involved in, ISS

replicative senescence (biological process, GO:0090399)
- F7CUS6: involved in, ISS
- MME: involved in, ISS

respiratory electron transport chain (biological process, GO:0022904)
- PPARGC1A: involved in, ISS

response to axon injury (biological process, GO:0048678)
- SOD1: involved in, ISS
- DPYSL3: involved in, ISS

response to calcium ion (biological process, GO:0051592)
- TNNT2: involved in, ISS

response to cholesterol (biological process, GO:0070723)
- TGFB1: involved in, ISS
- CCL3L3: involved in, ISS

response to cold (biological process, GO:0009409)
- HSPD1 (60 kDa heat shock protein, mitochondrial): involved in, ISS
- HSPA2 (Heat shock-related 70 kDa protein 2): involved in, ISS

response to endoplasmic reticulum stress (biological process, GO:0034976)
- CFTR: involved in, ISS

response to estradiol (biological process, GO:0032355)
- TGFB1: involved in, ISS

response to ethanol (biological process, GO:0045471)
- SOD1: involved in, ISS

response to fatty acid (biological process, GO:0070542)
- SOX9: involved in, ISS

response to glucocorticoid (biological process, GO:0051384)
- IL10: involved in, ISS

response to glucose (biological process, GO:0009749)
- LPL: involved in, ISS

response to growth hormone (biological process, GO:0060416)
- AKT1 (RAC-alpha serine/threonine-protein kinase): involved in, ISS
- IGFBP5 (Insulin-like growth factor-binding protein 5): involved in, ISS

response to heat (biological process, GO:0009408)
- CKB: involved in, ISS
- HSPA2: involved in, ISS
- SOD1: involved in, ISS

response to hormone (biological process, GO:0009725)
- STEAP2: involved in, ISS

response to hydrogen peroxide (biological process, GO:0042542)
- SOD1: involved in, ISS

response to hypoxia (biological process, GO:0001666)
- TGFB3: involved in, ISS
- VEGFA: involved in, ISS

response to insulin-like growth factor stimulus (biological process, GO:1990418)
- AKT1: involved in, ISS

response to interleukin-1 (biological process, GO:0070555)
- CHIT1: involved in, ISS

response to interleukin-6 (biological process, GO:0070741)
- CHIT1: involved in, ISS

response to ionizing radiation (biological process, GO:0010212)
- BRCC3: involved in, ISS
- BABAM1: involved in, ISS

response to light stimulus (biological process, GO:0009416)
- GNAT1: involved in, ISS (part of pinealocyte; part of pineal body)

response to lipopolysaccharide (biological process, GO:0032496)
- HMGB2: involved in, ISS

response to mechanical stimulus (biological process, GO:0009612)
- CHIT1: involved in, ISS

response to molecule of bacterial origin (biological process, GO:0002237)
- IL10: involved in, ISS

response to muscle activity (biological process, GO:0014850)
- PPARGC1A: involved in, ISS

response to nutrient (biological process, GO:0007584)
- STAT1: involved in, ISS

response to odorant (biological process, GO:1990834)
- CFAP69: involved in, ISS

response to oxidative stress (biological process, GO:0006979)
- A6ML05: involved in, ISS
- GCLM: involved in, ISS
- GPX4: involved in, ISS

response to progesterone (biological process, GO:0032570)
- TGFB3: involved in, ISS
- TGFB2: involved in, ISS
- TGFB1: involved in, ISS

response to radiation (biological process, GO:0009314)
- TXN: involved in, ISS

response to reactive oxygen species (biological process, GO:0000302)
- HYAL2: involved in, ISS

response to retinoic acid (biological process, GO:0032526)
- CTSH: involved in, ISS

response to superoxide (biological process, GO:0000303)
- SOD1: involved in, ISS

response to testosterone (biological process, GO:0033574)
- A0A5F4VQM0: involved in, ISS

response to thyroid hormone (biological process, GO:0097066)
- HPN: involved in, ISS

response to toxic substance (biological process, GO:0009636)
- CCL3L3: involved in, ISS

response to tumor necrosis factor (biological process, GO:0034612)
- CHIT1: involved in, ISS

response to virus (biological process, GO:0009615)
- HYAL2: involved in, ISS in interaction with taxon 11746

response to wounding (biological process, GO:0009611)
- TGFB2: involved in, ISS
- TGFB1: involved in, ISS

response to xenobiotic stimulus (biological process, GO:0009410)
- PTPRM: involved in, ISS
- GCLM: involved in, ISS
- MYC: involved in, ISS

retina development in camera-type eye (biological process, GO:0060041)
- SOX9: involved in, ISS

retina homeostasis (biological process, GO:0001895)
- SOD1: involved in, ISS

retina layer formation (biological process, GO:0010842)
- PTPRM: involved in, ISS

retinal ganglion cell axon guidance (biological process, GO:0031290)
- PTPRM: involved in, ISS

retinal rod cell differentiation (biological process, GO:0060221)
- SOX9: involved in, ISS

retinoic acid receptor signaling pathway (biological process, GO:0048384)
- TBX1: involved in, ISS

retinol metabolic process (biological process, GO:0042572)
- CYP1A2: involved in, ISS

retrograde transport, endosome to Golgi (biological process, GO:0042147)
- ARL1: involved in, ISS

ribosomal small subunit biogenesis (biological process, GO:0042274)
- RPS3A: involved in, ISS

ripoptosome assembly (biological process, GO:0097343)
- RIPK1: involved in, ISS

roof of mouth development (biological process, GO:0060021)
- MSX1: involved in, ISS

ruffle assembly (biological process, GO:0097178)
- AIF1: involved in, ISS

salivary gland development (biological process, GO:0007431)
- A0A5F4VQM0: involved in, ISS

salivary gland morphogenesis (biological process, GO:0007435)
- TGFB3: involved in, ISS
- TGFB2: involved in, ISS
- TGFB1: involved in, ISS

sarcomere organization (biological process, GO:0045214)
- ACTN1: involved in, ISS (occurs in skeletal muscle myoblast)

secretion by cell (biological process, GO:0032940)
- F7IGC0: involved in, ISS

semaphorin-plexin signaling pathway (biological process, GO:0071526)
- MET: involved in, ISS

semicircular canal morphogenesis (biological process, GO:0048752)
- TBX1: involved in, ISS

sensory perception of pain (biological process, GO:0019233)
- MME: involved in, ISS

sensory perception of sound (biological process, GO:0007605)
- TBX1: involved in, ISS
- SOD1: involved in, ISS

signal transduction (biological process, GO:0007165)
- SOX9: involved in, ISS
- TGFB2: involved in, ISS
- PTPRM: involved in, ISS

signaling (biological process, GO:0023052)
- TGFB2: involved in, ISS
- CCL3L3: involved in, ISS

skeletal muscle fiber development (biological process, GO:0048741)
- ACTN1: involved in, ISS (occurs in skeletal muscle myoblast)
- CAV2: involved in, ISS

skeletal muscle satellite cell migration (biological process, GO:1902766)
- RHOC (Rho-related GTP-binding protein RhoC): involved in, ISS
- RHOA (Transforming protein RhoA): involved in, ISS

skeletal system development (biological process, GO:0001501)
- SOX9: involved in, ISS

slit diaphragm assembly (biological process, GO:0036060)
- PTPRO: involved in, ISS

social behavior (biological process, GO:0035176)
- TBX1: involved in, ISS

soft palate development (biological process, GO:0060023)
- TBX1: involved in, ISS

somatic stem cell population maintenance (biological process, GO:0035019)
- SOX9: involved in, ISS

sperm capacitation (biological process, GO:0048240)
- CFTR: involved in, ISS

spermatogenesis (biological process, GO:0007283)
- SOX9: involved in, ISS
- F7IGC0: involved in, ISS
- ASZ1: involved in, ISS
- KIT: involved in, ISS
- PRM2: involved in, ISS
- SOD1: involved in, ISS
- GPX4: involved in, ISS

spleen development (biological process, GO:0048536)
- FADD: involved in, ISS

sprouting angiogenesis (biological process, GO:0002040)
- F7FA91: involved in, ISS

stem cell differentiation (biological process, GO:0048863)
- KIT: involved in, ISS

substrate adhesion-dependent cell spreading (biological process, GO:0034446)
- F7IGC0: involved in, ISS

superoxide metabolic process (biological process, GO:0006801)
- SOD1: involved in, ISS

surfactant homeostasis (biological process, GO:0043129)
- F6ZTE4: involved in, ISS
- CTSH: involved in, ISS

symbiont entry into host cell (biological process, GO:0046718)
- HYAL2: involved in, ISS

sympathetic nervous system development (biological process, GO:0048485)
- F6R2V1: involved in, ISS

synaptic vesicle clustering (biological process, GO:0097091)
- CDH2: involved in, ISS

syncytium formation by cell-cell fusion (biological process, GO:0000768)
- ERVFRD-1: involved in, IDA PMID:14557543

tail-anchored membrane protein insertion into ER membrane (biological process, GO:0071816)
- UBL4A: involved in, ISS

telencephalon development (biological process, GO:0021537)
- BMP2: involved in, ISS

tendon cell differentiation (biological process, GO:0035990)
- SCX: involved in, ISS

tendon development (biological process, GO:0035989)
- SCX: involved in, ISS

tendon formation (biological process, GO:0035992)
- SCX: involved in, ISS

tetrahydrofolate interconversion (biological process, GO:0035999)
- MTHFD2L: involved in, ISS

thymus development (biological process, GO:0048538)
- FADD: involved in, ISS
- TBX1: involved in, ISS

thyroid gland development (biological process, GO:0030878)
- TBX1: involved in, ISS

tissue homeostasis (biological process, GO:0001894)
- SOX9: involved in, ISS
- CD34: involved in, ISS
- SCX: involved in, ISS (occurs in connective tissue)

tongue morphogenesis (biological process, GO:0043587)
- TBX1: involved in, ISS

toxin metabolic process (biological process, GO:0009404)
- ARL1: involved in, ISS

transepithelial water transport (biological process, GO:0035377)
- CFTR: involved in, ISS

transforming growth factor beta receptor signaling pathway (biological process, GO:0007179)
- TGFB3: involved in, ISS
- TGFB2: involved in, ISS
- TGFB1: involved in, ISS
- TGFBR1: involved in, ISS

translational elongation (biological process, GO:0006414)
- EEF2: involved in, ISS

transmission of nerve impulse (biological process, GO:0019226)
- SOD1: involved in, ISS

transposable element silencing (biological process, GO:0010526)
- ASZ1: involved in, ISS

tumor necrosis factor-mediated signaling pathway (biological process, GO:0033209)
- STAT1: involved in, ISS

type B pancreatic cell development (biological process, GO:0003323)
- CDH2: involved in, ISS

type II interferon-mediated signaling pathway (biological process, GO:0060333)
- STAT1: involved in, ISS

vagus nerve morphogenesis (biological process, GO:0021644)
- TBX1: involved in, ISS

vascular associated smooth muscle cell development (biological process, GO:0097084)
- F7FA91: involved in, ISS

vascular endothelial growth factor production (biological process, GO:0010573)
- TNF: involved in, ISS

vascular endothelial growth factor receptor signaling pathway (biological process, GO:0048010)
- SULF1: involved in, ISS
- VEGFA: involved in, ISS

vasculogenesis (biological process, GO:0001570)
- F7FA91: involved in, ISS

vasodilation (biological process, GO:0042311)
- F2RL1: involved in, ISS

ventricular cardiac muscle tissue morphogenesis (biological process, GO:0055010)
- TNNT2: involved in, ISS

vesicle fusion (biological process, GO:0006906)
- CAV2: involved in, ISS PMID:12743374

vesicle-mediated transport (biological process, GO:0016192)
- AHI1: involved in, ISS
- MLC1: involved in, ISS

wound healing, spreading of cells (biological process, GO:0044319)
- RHOC: involved in, ISS
- RHOA: involved in, ISS

zymogen activation (biological process, GO:0031638)
- CTSH: involved in, ISS

Organism: Callithrix jacchus
